Organism: Danio rerio
Source: Gene Ontology annotations
Aspect: biological process
Evidence codes: IEA electronic annotation

Genes annotated directly (1):
- uxs1 (UDP-glucuronate decarboxylase 1): involved in, IEA

GO term: D-xylose metabolic process
The chemical reactions and pathways involving D-xylose, a naturally occurring plant polysaccharide.
Identifier: GO:0042732
Synonyms: D-xylose metabolism
Parent terms: is a pentose metabolic process
